GO term: GTP-dependent polyribonucleotide 5'-hydroxyl-kinase activity
Species: Saccharomyces cerevisiae S288C
Database: Gene Ontology annotations
Description: Catalysis of the reaction: GTP + 5'-dephospho-RNA = GDP + 5'-phospho-RNA.
Identifier: GO:0051730
Synonyms: GTP-dependent polyribonucleotide kinase activity; GTP-dependent RNA 5'-hydroxyl-kinase activity; GTP-dependent RNA kinase activity
Parent terms: is a GTP-dependent polynucleotide 5'-hydroxyl-kinase activity
Aspect: molecular function
Evidence codes: IDA direct assay; IEA electronic annotation

Genes annotated directly (1):
- TRL1 (tRNA ligase): enables, IDA PMID:8428918; IEA
